# outlet

Organism: Homo sapiens
Source: Harmonizome dataset GeneRIF Biological Term Annotations
Set type: biological term
Association: gene-biological term associations from literature-supported statements describing functions of genes
Measurement: association by literature curation

Genes (16):
- SCNN1B (sodium channel epithelial 1 subunit beta)
- FGF7 (fibroblast growth factor 7)
- ADRB3 (adrenoceptor beta 3)
- SCNN1G (sodium channel epithelial 1 subunit gamma)
- SSTR1 (somatostatin receptor 1)
- SSTR4 (somatostatin receptor 4)
- MIR29C (microRNA 29c)
- FGF10 (fibroblast growth factor 10)
- SSTR5 (somatostatin receptor 5)
- SSTR3 (somatostatin receptor 3)
- CAV1 (caveolin 1)
- ZFPM2 (zinc finger protein, FOG family member 2)
- SSTR2 (somatostatin receptor 2)
- SCNN1A (sodium channel epithelial 1 subunit alpha)
- PITX2 (paired like homeodomain 2)
- GATA6 (GATA binding protein 6)
